Organism: Homo sapiens
Source: miEAA, miRPathDB GO Biological process mature

microRNAs (1):
- hsa-miR-199a-5p

microRNA set: regulation of lymphocyte chemotaxis
